microRNA set: optic cup morphogenesis involved in camera-type eye development
Species: Homo sapiens
Database: miEAA, miRPathDB GO Biological process mature

microRNAs (7):
- hsa-miR-1207-5p
- hsa-miR-221-3p
- hsa-miR-222-3p
- hsa-miR-4763-3p
- hsa-miR-628-5p
- hsa-miR-7854-3p
- hsa-miR-92a-3p
